Relations of Homo sapiens PDLIM1 in curated interaction databases, through Pathway Commons

PDLIM1 interacts with ACTN1 (BIND/IntAct/BioGRID/HPRD) [PMID 10753915, 11110697, 26186194, 28514442, 33961781]; ACTN2 (IntAct/BioGRID/HPRD) [PMID 10861853, 26186194, 28514442, 33961781]; ACTN3 (IntAct/BioGRID) [PMID 26186194, 28514442, 33961781]; ACTN4 (BIND/IntAct/BioGRID/HPRD) [PMID 10753915, 16189514, 26186194, 28514442, 29892012, 33961781 and 1 more]; AGK (HPRD) [PMID 16169070]; AHCY (IntAct) [PMID 28877994]; APOD (BioGRID) [PMID 33961781]; ARIH2 (BioGRID) [PMID 22863883]; B3GNT2 (BioGRID) [PMID 33961781]; BAP1 (BioGRID) [PMID 35446349]; BICD2 (BioGRID) [PMID 28718761]; C4orf3 (BioGRID) [PMID 33961781]; CANX (IntAct/BioGRID) [PMID 29568061]; CCNF (BioGRID) [PMID 36114006]; CDH1 (BioGRID) [PMID 25468996]; CFTR (IntAct) [PMID 26618866, 36012204]; CHMP4C (BioGRID) [PMID 31586073]; CLNS1A (BioGRID) [PMID 22939629]; CTTN (IntAct) [PMID 28877994]; CUL3 (BioGRID) [PMID 35563538]; CUL7 (BioGRID) [PMID 24711643]; CYLD (BioGRID) [PMID 31762063]; DCAF15 (BioGRID) [PMID 31452512]; ECI2 (IntAct) [PMID 29426014]; EEA1 (IntAct/BioGRID) [PMID 29568061].
PDLIM1 interacts with EIF1B (IntAct) [PMID 17353931]; ESR1 (BioGRID) [PMID 19117995]; EZR (IntAct/BioGRID) [PMID 29568061]; FBXO31 (IntAct/BioGRID) [PMID 26496610]; FBXO32 (BioGRID) [PMID 33462405]; FOXA1 (BioGRID) [PMID 30572598]; G3BP1 (BioGRID) [PMID 26777405]; GFAP (IntAct/BioGRID/HPRD) [PMID 16189514, 29892012, 31515488]; GORASP2 (IntAct/BioGRID) [PMID 27173435]; GSK3B (BioGRID) [PMID 30711629]; HK2 (BioGRID) [PMID 22863883]; HNRNPD (IntAct/BioGRID) [PMID 30021884]; HORMAD2 (BioGRID) [PMID 33961781]; HOXC5 (BioGRID) [PMID 33961781]; HSPB1 (BioGRID) [PMID 26344197]; IFNAR2 (BioGRID) [PMID 33961781]; IGBP1 (BioGRID) [PMID 22939629]; IMPDH2 (BioGRID) [PMID 34079125]; LIMA1 (IntAct/BioGRID) [PMID 26496610]; LUZP4 (BioGRID) [PMID 25662211]; MAP1LC3C (IntAct) [PMID 37219487]; MAPK6 (IntAct/BioGRID) [PMID 21900206]; MMGT1 (BioGRID) [PMID 27342126]; MRPL42 (BioGRID) [PMID 33961781]; MYC (BioGRID) [PMID 35013218].
PDLIM1 interacts with NAA40 (BioGRID) [PMID 33916271]; NAPA (IntAct) [PMID 28877994]; NAPG (IntAct) [PMID 28877994]; NGFR (BioGRID) [PMID 26119933]; NMRAL1 (BioGRID) [PMID 31796584]; NUBP1 (BioGRID) [PMID 22863883]; NUDT12 (IntAct/BioGRID) [PMID 26186194, 28514442, 33961781]; NXF1 (BioGRID) [PMID 22658674]; PGS1 (IntAct/HPRD) [PMID 16169070]; PHGDH (IntAct) [PMID 28877994]; PITX2 (HPRD) [PMID 12464179]; PLEKHA3 (BioGRID) [PMID 25634989]; PLEKHA4 (BioGRID) [PMID 31091453]; PLEKHA7 (IntAct) [PMID 28877994]; PNPT1 (BioGRID) [PMID 22939629]; PRKN (BioGRID) [PMID 35256949, 35987950]; PTGER4 (IntAct/BioGRID) [PMID 28298427]; RAB27A (IntAct/BioGRID) [PMID 30833792]; RANBP1 (BioGRID) [PMID 33961781, 35271311]; RANGRF (BioGRID) [PMID 26186194]; RHBDD1 (BioGRID) [PMID 31177093]; RHBDF2 (BioGRID) [PMID 31177093]; RICTOR (BioGRID) [PMID 35973513]; RLIM (BioGRID/HPRD) [PMID 11882901, 19117995]; RNF103 (BioGRID) [PMID 32614325].
PDLIM1 interacts with RNF123 (BioGRID) [PMID 29676528]; RPN1 (IntAct) [PMID 28877994]; RPRD1B (IntAct) [PMID 28877994]; RPS6KA5 (IntAct/BioGRID) [PMID 21900206]; RPSA (IntAct) [PMID 28877994]; RRBP1 (IntAct) [PMID 28877994]; RSPRY1 (IntAct) [PMID 28877994]; SAFB (IntAct) [PMID 28877994]; SCYL2 (IntAct/BioGRID) [PMID 27173435]; SDC4 (IntAct) [PMID 28877994]; SEC13 (IntAct) [PMID 28877994]; SEC23A (IntAct) [PMID 28877994]; SEC23B (IntAct) [PMID 28877994]; SEC24C (IntAct) [PMID 28877994]; SEH1L (IntAct) [PMID 28877994]; SEMA7A (IntAct) [PMID 28877994]; SEPHS1 (IntAct) [PMID 28877994]; SEPTIN2 (IntAct) [PMID 28877994]; SEPTIN7 (IntAct) [PMID 28877994]; SERPINH1 (IntAct) [PMID 28877994]; SET (IntAct) [PMID 28877994]; SETD1A (IntAct) [PMID 28877994]; SF1 (IntAct) [PMID 28877994]; SFPQ (IntAct) [PMID 28877994]; SGF29 (IntAct) [PMID 28877994].
PDLIM1 interacts with SGPP2 (BioGRID) [PMID 33961781]; SGTA (IntAct) [PMID 28877994]; SH3GL1 (IntAct) [PMID 28877994]; SH3KBP1 (IntAct) [PMID 28877994]; SHKBP1 (IntAct) [PMID 28877994]; SIPA1L3 (IntAct) [PMID 28877994]; SLBP (IntAct) [PMID 28877994]; SMN1 (IntAct) [PMID 28877994]; SMN2 (IntAct) [PMID 28877994]; SMTN (IntAct) [PMID 28877994]; SNRNP40 (BioGRID) [PMID 37689310]; SNRNP70 (IntAct) [PMID 28877994]; SNW1 (IntAct) [PMID 28877994]; SNX9 (IntAct) [PMID 28877994]; SORBS1 (IntAct) [PMID 28877994]; SORBS2 (IntAct) [PMID 28877994]; SOX2 (IntAct/BioGRID) [PMID 28514442, 33961781]; SPINT1 (IntAct) [PMID 28877994]; SPTAN1 (IntAct) [PMID 28877994]; SPTBN1 (IntAct) [PMID 28877994]; SQSTM1 (IntAct) [PMID 28877994]; SRC (IntAct) [PMID 28877994]; SRRM2 (IntAct) [PMID 28877994]; SRRT (IntAct) [PMID 28877994]; SSR1 (IntAct) [PMID 28877994].
PDLIM1 interacts with STK35 (BIND/BioGRID/HPRD) [PMID 11973348]; STMN1 (BioGRID) [PMID 26344197]; STOML2 (IntAct) [PMID 28877994]; STON2 (IntAct) [PMID 28877994]; SUPT4H1 (IntAct/BioGRID) [PMID 21900206]; SWSAP1 (IntAct) [PMID 31665741]; TGOLN2 (BioGRID) [PMID 35696571]; TIPARP (BioGRID) [PMID 35439318]; VIM (IntAct/BioGRID/HPRD) [PMID 16189514]; XRCC6 (BioGRID) [PMID 30585729]; ZRANB1 (BioGRID) [PMID 35944360].
PDLIM1 is in a complex with CDH1 (CORUM) [PMID 26701804]; CTNNB1 (CORUM) [PMID 26701804].